Organism: Danio rerio
Source: Alliance of Genome Resources disease annotations
Evidence codes: IEA electronic annotation

Associated genes (6):
- slc6a4a (solute carrier family 6 member 4a): implicated via orthology, IEA based on SLC6A4 (Hsa)
- slc6a4b (solute carrier family 6 member 4b): implicated via orthology, IEA based on SLC6A4 (Hsa)
- htr3a (5-hydroxytryptamine receptor 3A): implicated via orthology, IEA based on HTR3A (Hsa)
- il10 (interleukin 10): implicated via orthology, IEA based on IL10 (Hsa)
- ifng1 (interferon gamma 1): marker via orthology, IEA based on Ifng (Rno)
- crhb (corticotropin releasing hormone b): marker via orthology, IEA based on Crh (Rno)

Disease: functional gastric disease
Identifier: DOID:1159
Parent terms: is a stomach disease
